Organism: Caenorhabditis elegans
Source: WormBase phenotype annotations

Genes whose perturbation gives this phenotype (9):
- unc-94 (Tropomodulin): (RNAi) WBPaper00041277
- rnf-5 (E3 ubiquitin ligase rnf-5;RING finger protein 5;RING-type E3 ubiquitin transferase): (RNAi) WBPaper00024208
- unc-95 (LIM domain-containing protein unc-95): (RNAi) WBPaper00024208
- mau-3: (allele) WB:WBVar00241229
- atn-1 (Alpha-actinin, sarcomeric): (allele) WBPaper00005546
- ten-1 (EGF-like domain-containing protein;Teneurin-1;Tox-GHH domain-containing protein): (RNAi) WBPaper00025239
- unc-93 (Putative potassium channel regulatory protein unc-93): (allele) WB:WBVar00144047
- unc-89 (Muscle M-line assembly protein unc-89): (RNAi) WBPaper00024436
- mau-5: (allele) WB:WBVar00241232

Further genes annotated to more specific terms (292):
abi-1, acs-20, act-1, act-2, act-3, ahsa-1, akt-1, aman-1, apy-1, arf-1, arx-4, asd-2, asps-1, atg-16.2, azyx-1, bar-1, bltp-3B, bre-1, C05D9.3, C06A5.13, C10E2.2, C27H6.9, C29F5.8, C33D9.13, C43E11.9,
C47B2.2, C50F2.4, C53B4.3, cdc-42, cdc-6, ceh-51, chp-1, clc-3, clp-1, clp-4, clp-6, clp-7, cnt-1, cpna-1, crml-1, crt-1, cst-1, cst-2, cua-1, cuc-1, cul-3, cutc-1, cwn-2, cyk-1, cysl-1,
D1007.4, D2030.3, daf-16, daf-18, daf-2, daf-41, deb-1, dep-1, dgk-2, dim-1, dyn-1, eat-18, eat-6, ebax-1, eftu-2, egl-15, egl-19, egl-20, egl-27, egl-3, egl-31, ehbp-1, elp-1, elt-6, emb-4,
emb-9, epi-1, erm-1, exc-14, F20D12.7, F20D6.10, F22B5.10, F22F7.7, F32B5.7, F32F2.4, F42C5.9, F46F11.1, F47F2.1, F48E3.9, F52A8.1, F53E2.2, fat-3, fbxa-114, fbxl-1, fem-2, fhod-1, fln-2, gap-2, glb-10, glb-18,
gldi-9, goa-1, gst-12, gst-40, haf-2, hgap-2, hgo-1, his-37, hlh-1, hpo-28, ifa-1, ifa-3, imp-2, ina-1, inso-1, inx-15, itr-1, K05F1.13, K05F1.14, K11D9.5, kin-10, lam-1, lam-2, lect-2, let-60,
let-75, lev-10, lev-11, lgg-3, lim-9, lin-29, lmn-1, lron-12, mag-1, mbd-2, mdh-2, mei-1, mel-26, met-2, mir-356.1, mir-356.2, mon-2, mpk-1, mpst-1, mtm-3, mup-2, mup-4, myo-3, ndus-8, nhr-40,
nmy-2, nobh-1, nsf-1, nssp-4, nstp-10, pab-1, pad-2, pals-22, pat-11, pat-12, pat-2, pat-3, pat-4, pat-6, pat-9, pcbd-1, pfn-3, phaf-1, phm-2, phm-3, pigo-1, plc-3, pmk-3, ppk-1, pqn-59,
prmt-1, ptp-1, ptp-2, ptpn-22, pxl-1, pyk-2, R02F2.7, R119.3, rab-8, rbm-26, rbm-34, repo-1, rha-2, rho-1, ric-7, rmd-2, rol-3, sacm-1L, sca-1, scc-2, sdn-1, sdz-4, sec-24.2, sem-5, slc-5A12,
sma-1, smn-1, soc-2, sod-1, spv-1, sqt-3, sti-1, sup-12, sur-2, swsn-7, T09A5.5, T10B11.6, T10B11.8, T14A8.2, T25G3.3, T27E9.2, tbc-7, tbce-1, tbx-8, tbx-9, tfg-1, tlf-1, tln-1, tni-1, tni-3,
tns-1, tnt-3, tomm-7, top-1, tpi-1, tra-3, tre-1, trpp-11, ttll-12, ttr-35, ttr-36, ttr-6, ufbp-1, uig-1, unc-103, unc-105, unc-112, unc-120, unc-130, unc-15, unc-22, unc-23, unc-26, unc-27, unc-29,
unc-32, unc-40, unc-43, unc-45, unc-46, unc-49, unc-5, unc-52, unc-54, unc-59, unc-60, unc-61, unc-62, unc-71, unc-73, unc-78, unc-82, unc-84, unc-85, unc-87, unc-90, unc-96, unc-97, unc-98, vab-10,
vav-1, vpr-1, vps-11, vps-32.1, vps-33.1, W04A8.4, W04C9.4, wip-1, Y105C5A.1268, Y1A5A.1, ZC395.4, ZC487.1, ZK1236.12, ZK593.11, ztf-17, ztf-8, zyx-1

Phenotype: muscle system morphology variant
Any variations in the form, structure or composition of a set of interacting or interdependent entities forming the muscle system, compared to control. The muscle system consists of tissues made up of various elongated cells that are specialized to contract and produce movement and mechanical work.
Identifier: WBPhenotype:0000603
Parent terms: is a organ system morphology variant
Child terms with annotated genes: muscle cell morphology variant (296)
